DBX1 (developing brain homeobox 1)
Homo sapiens, ChEA3 tissue library, adipose

Content: genes co-expressed with the factor in samples of this tissue

Co-expressed genes (300):
OR2Y1, POU5F1P2, COL11A2P1, Z84721.4, MTCYBP8, OR5F1, OR14J1, OR6B3, ST6GALNAC2P1, OPN1MW2, ZNF70P1, PRM1, ZNF90P2, AF146191.8, CTD-3051L14.13, AC124944.4, CTB-88F18.2, AC226150.3, RP11-15D14.1, RAB28P4, IQCF6, NEUROG1, KLF8P1, OR4Q2, OR6C72P,
OR5P3, SKP1P3, IGKV2-10, MTND2P7, RCC2P3, ANKRD60, HOMER2P2, RP11-375N15.1, OR7G2, RP11-605F14.2, PRAMEF7, RP11-420H19.2, PCNPP2, RP11-168P6.2, DEFB121, CLUHP11, AC073135.4, OR4A50P, RP11-541H12.1, PLA2G2E, CYLC1, PRR20A, PRR20B, PRR20D, PRR20E,
RP11-72M10.7, RP1-53C18.3, LCN9, OR10J4, OR10J9P, AC062022.1, RP11-707M1.9, RP13-157F18.2, TPRX2, RP11-89M20.1, RP1-20N18.4, OR10R3P, RP11-113D6.9, RP11-1109M24.15, KRT18P56, GM2AP1, CH17-60O17.6, MAGEB1, ABCD1P2, AC009474.1, RP1-142F18.2, RP11-260A9.1, RP11-353J17.3, OR4A42P, RPSAP71,
RP5-947P14.2, RP11-163O19.11, EEF1DP6, OR4P4, PIGPP3, RP4-552O12.1, RP11-481A20.8, RP11-25D10.1, IGHV3-76, SIGLEC31P, TEKTL1, LL22NC03-48A11.14, LLNLF-136C3.1, SIGLEC21P, OR5AQ1P, OR6U2P, AC004062.2, SLC66A2P1, OR10U1P, AC016908.1, HAUS8P1, GHC-1077H7.2, QTRT1P1, UGT1A13P, RP11-111A24.1,
OR7E156P, CST13P, IGFL1P2, AC108059.1, ELOCP30, GAPDHP57, AC007394.3, RP11-638D14.1, HLA-DQB3, OR3A4P, CRIPTOP1, OR52E8, RP4-682E18.1, RP11-419L9.1, DEFT1P, RP11-434D2.8, C2orf69P3, BX682235.1, IFNA10, AP000435.3, CRYGEP, RP11-493E3.2, RP11-191H23.1, OR4F4, USP17L13,
RP11-173M1.3, NTF6G, PRAMEF29P, RP11-698E18.1, OR51P1P, USP17L27, USP17L28, USP17L29, USP17L30, RP11-358N4.3, RP11-392L5.2, ZNF652P1, RP11-313C15.2, DMAC1P1, SDR42E1P2, U66059.29, TAAR5, RP11-795A2.3, RP4-657M3.2, ZNF646P1, GAMTP2, ECEL1P1, AC073143.1, RPL13AP, ARL2BPP7,
NPAP1P7, OR10G9, OR5J2, IGHV3-32, MAGEB16, MTND2P39, MED15P8, RP11-56P9.8, IRX1P1, RP1-101K10.4, RPL7AP61, LL0XNC01-177E8.2, RP11-483E23.3, RP11-640A1.4, IMMP1LP2, OR51A4, KRTAP1-4, RP11-715F10.6, SRMP1, RP11-521P1.1, TOMM22P6, MTND6P20, TRBV17, RP11-504E21.1, AGGF1P4,
OR2G6, CACNG5, CYP4F27P, FTHL17, OR4H6P, RP11-314A15.3, OR5H15, RNF10P1, ABCF2P2, OR10J8P, HMGN2P26, LEUTX, RP11-19H6.1, OR4D8P, CTD-2197M16.1, LARP7P3, PAGE3, RP11-989E6.1, IGHVIII-13-1, TUBB4BP6, SERPINA13P, RP11-380N8.6, MTND4P3, RP11-536C10.14, OR4M1,
RP11-866E20.1, CTB-60E11.12, KRTAP20-3, VN1R64P, CETN1, SALL4P2, RP11-646E18.3, FGFR3P5, HAUS6P2, CH507-254M2.6, GARIN3P1, RP11-489M13.2, CT47A1, RP11-424E7.3, MTND4LP17, KRT125P, CCDC182, UBTFL2, RPIAP1, ATP5MGP5, RP11-693I21.1, RP11-169K19.1, IGHV3-29, RP11-132E11.3, RP11-702L6.1,
FGF3, KLK9, RP11-219H23.2, AC004074.4, OR10AG1, CSN3, OR4C14P, VN1R33P, OR5AP1P, RP11-496I2.7, RP11-25C15.1, WARS2P1, ZNRF4, PRDX4P1, RP11-57B24.2, CTD-2151A2.3, RNF138P2, OR2T4, RP1-154J13.2, AC024082.3, RP11-775E10.1, OR2Z1, AC140725.8, OR5BM1P, RP11-480G7.3,
DUXAP11, AC006262.11, OR13Z3P, AC016561.1, OR11Q1P, YPEL5P3, BASP1P1, CYP11B2, RP5-1128N12.2, RP11-313I2.8, RP4-801G22.3, SS18L2P1, OOSP2, RP13-278H16.2, MCRIP2P2, RP11-163O19.3, AC073465.2, CTC-280C13.1, AC144838.3, GPR148, AC134915.1, OR6C70, RP1-281E18.1, DEFB128, MEP1AP4,
RP11-414H17.2, AP000859.4, AC010731.6, OR5M14P, OR8J2, RP11-656A10.1, KRASP1, OR4N1P, MTND4P18, TUBB8P5, CYP4F44P, B3GNTL1P2, RP11-289E15.1, RP11-156J23.1, IGLVV-66, MTND1P19, RTL4, RARRES2P8, MBD3L4, HMGB3P19, IGLVIV-53, RP11-427E4.1, AC098592.7, RP11-529O20.2, RP11-174C7.3
